Compound: PD150465
Species: Homo sapiens
Database: Probes & Drugs

Targets (4):
- HTR1A (5-hydroxytryptamine receptor 1A): biochemical pActivity 10.0; cellular pActivity 10.06
- ADRA1B (adrenoceptor alpha 1B): biochemical pActivity 7.0
- ADRA1D (adrenoceptor alpha 1D): biochemical pActivity 7.0
- ADRA1A (adrenoceptor alpha 1A): biochemical pActivity 6.96
